# negative regulation of B cell proliferation

Organism: Canis lupus familiaris
Source: Gene Ontology annotations
Aspect: biological process
Evidence codes: IBA biological aspect of ancestor; IEA electronic annotation; ISS sequence or structural similarity

Any process that stops, prevents or reduces the rate or extent of B cell proliferation.

Genes annotated directly (7):
- A0A8I3RXZ7: involved in, IBA; IEA
- ATM (ATM serine/threonine kinase): involved in, IEA
- IL10 (interleukin 10): involved in, ISS
- RC3H1 (ring finger and CCCH-type domains 1): involved in, IEA
- TNFRSF13B (TNF receptor superfamily member 13B): involved in, IBA; IEA
- TNFRSF21 (TNF receptor superfamily member 21): involved in, IBA; IEA
- TYROBP (transmembrane immune signaling adaptor TYROBP): involved in, IEA

Identifier: GO:0030889
Synonyms: down regulation of B cell proliferation; down-regulation of B cell proliferation; downregulation of B cell proliferation; negative regulation of B lymphocyte proliferation; negative regulation of B-cell proliferation; negative regulation of B-lymphocyte proliferation
Parent terms: is a regulation of B cell proliferation; is a negative regulation of lymphocyte proliferation; is a negative regulation of B cell activation
Regulates: negatively regulates B cell proliferation
